Organism: Mus musculus
Source: Alliance of Genome Resources curated wild-type expression
Aspect: anatomical structure

Genes expressed here (1):
- Eda (ectodysplasin-A): (TS26, RNA in situ) PMID:27590203

Structure: maxillary sinus gland epithelium
Identifier: EMAPA:38113
Parent terms: is a nasal gland epithelium; part of maxillary sinus gland
